Organism: Rattus norvegicus
Source: miEAA, GO Annotations indirect mature

microRNAs (5):
rno-miR-181a-5p, rno-miR-30a-5p, rno-miR-30b-5p, rno-miR-30c-5p, rno-miR-34a-5p

microRNA set: negative regulation of pentose-phosphate shunt (GO:1905856)
